Organism: Mus musculus
Source: miEAA, GO Annotations indirect mature

microRNAs (3):
mmu-miR-190a-5p, mmu-miR-425-5p, mmu-miR-362-5p

microRNA set: MICOS complex (GO:0061617)
